Organism: Homo sapiens
Source: miEAA, NPInter mature

microRNAs (1):
- hsa-miR-106a-3p

microRNA set: RP11-843P14.1
